# Human Inh L2 VIP SLC6A16

Organism: Homo sapiens
Source: Enrichr library Allen Brain Atlas 10x scRNA 2021
Set type: marker genes of a cell type
Resource: https://portal.brain-map.org/

Up-regulated or higher (15):
- AMPD2 (adenosine monophosphate deaminase 2)
- ANKFN1 (ankyrin repeat and fibronectin type III domain containing 1)
- ANKRD30B (ankyrin repeat domain 30B)
- BCAR3 (BCAR3 adaptor protein, NSP family member)
- CDK5RAP2 (CDK5 regulatory subunit associated protein 2)
- CPQ (carboxypeptidase Q)
- LINC01013 (long independently transcribed non-coding RNA 1013)
- LOC101927314
- LOC105370456 (uncharacterized LOC105370456)
- LOC105379059 (uncharacterized LOC105379059)
- LOC105379067
- LPIN2 (lipin 2)
- MANBA (mannosidase beta)
- MIR181A2HG (MIR181A2 host gene)
- SDC2 (syndecan 2)

Down-regulated or lower (22):
- PARD3 (par-3 family cell polarity regulator)
- LOC440040
- TTC8 (tetratricopeptide repeat domain 8)
- REPS2 (RALBP1 associated Eps domain containing 2)
- PTPRD (protein tyrosine phosphatase receptor type D)
- GALNT17 (polypeptide N-acetylgalactosaminyltransferase 17)
- FAM135B (family with sequence similarity 135 member B)
- PLEKHA1 (pleckstrin homology domain containing A1)
- RGS7BP (regulator of G protein signaling 7 binding protein)
- MIR137HG (MIR137 host gene)
- SOX5 (SRY-box transcription factor 5)
- CACNA2D1 (calcium voltage-gated channel auxiliary subunit alpha2delta 1)
- CHSY3 (chondroitin sulfate synthase 3)
- SV2B (synaptic vesicle glycoprotein 2B)
- VIP (vasoactive intestinal peptide)
- EML5 (EMAP like 5)
- GRM5 (glutamate metabotropic receptor 5)
- MCTP1 (multiple C2 and transmembrane domain containing 1)
- MIR181A1HG (MIR181A1 host gene)
- AMMECR1 (AMMECR nuclear protein 1)
- MLIP (muscular LMNA interacting protein)
- EFNA5 (ephrin A5)
